Relations of Homo sapiens GPAT4 in curated interaction databases, through Pathway Commons

GPAT4 interacts with APLNR (BioGRID) [PMID 33961781]; AQP3 (BioGRID) [PMID 33961781]; ATP1A3 (BioGRID) [PMID 33961781]; ATP2A1 (BioGRID) [PMID 34079125]; ATP2A3 (BioGRID) [PMID 33961781]; AUP1 (BioGRID) [PMID 33961781]; B3GAT1 (BioGRID) [PMID 34079125]; BCAP31 (BioGRID) [PMID 34079125]; BRICD5 (BioGRID) [PMID 33961781]; CA9 (BioGRID) [PMID 28692057]; CANX (IntAct/BioGRID) [PMID 29568061]; CD70 (BioGRID) [PMID 33961781]; CDC42 (BioGRID) [PMID 31871319]; CDIPT (BioGRID) [PMID 35271311]; CFTR (IntAct) [PMID 36012204]; CHP1 (BioGRID) [PMID 35271311]; CIAO1 (BioGRID) [PMID 37689310]; CKAP4 (BioGRID) [PMID 34079125]; CLEC4E (BioGRID) [PMID 33961781]; CMKLR1 (BioGRID) [PMID 33961781]; CMTM5 (BioGRID) [PMID 33961781]; CTDSP1 (BioGRID) [PMID 33961781]; DERL1 (BioGRID) [PMID 34079125]; DNAJC25 (BioGRID) [PMID 33957083]; EHD2 (IntAct/BioGRID) [PMID 28514442, 33961781].
GPAT4 interacts with ELOVL5 (BioGRID) [PMID 34079125]; EMD (BioGRID) [PMID 34079125]; ERGIC1 (BioGRID) [PMID 34079125]; ERGIC3 (BioGRID) [PMID 26186194]; FEM1A (BioGRID) [PMID 33961781]; FFAR1 (BioGRID) [PMID 33961781]; FPR2 (BioGRID) [PMID 33961781]; GFI1B (BioGRID/HPRD) [PMID 16713569]; GJD3 (BioGRID) [PMID 34079125]; GP9 (BioGRID) [PMID 33961781]; GPR173 (BioGRID) [PMID 33961781]; GPR182 (BioGRID) [PMID 33961781]; GPR35 (BioGRID) [PMID 33961781]; GPR45 (BioGRID) [PMID 33961781]; GSDME (IntAct/BioGRID) [PMID 28514442, 33961781]; HLA-B (BioGRID) [PMID 33961781]; HLA-DQA1 (BioGRID) [PMID 33961781]; HSCB (IntAct/BioGRID) [PMID 28380382]; HSD17B11 (BioGRID) [PMID 34079125]; HSD17B7 (IntAct/BioGRID) [PMID 21988832]; HSD3B7 (BioGRID) [PMID 34079125]; KCNK1 (BioGRID) [PMID 33961781]; KLRD1 (BioGRID) [PMID 33961781]; KLRG2 (BioGRID) [PMID 33961781]; LAMP1 (BioGRID) [PMID 34079125].
GPAT4 interacts with LDLRAD1 (BioGRID) [PMID 33961781]; LMNB1 (BioGRID) [PMID 34079125]; LNPK (BioGRID) [PMID 34079125]; LPAR1 (BioGRID) [PMID 33961781]; LRRC25 (BioGRID) [PMID 33961781]; LRRC59 (BioGRID) [PMID 34079125]; LRRN4CL (BioGRID) [PMID 33961781]; MARCKS (BioGRID) [PMID 34079125]; MFSD4A (BioGRID) [PMID 33961781]; MGARP (BioGRID) [PMID 33961781]; MOV10 (BioGRID) [PMID 22658674]; MSH6 (BioGRID) [PMID 35271311]; NXF1 (BioGRID) [PMID 22658674]; OPALIN (BioGRID) [PMID 33961781]; OTULINL (BioGRID) [PMID 31056421]; P2RY8 (BioGRID) [PMID 33961781]; PANX1 (BioGRID) [PMID 34079125]; PLEKHA4 (BioGRID) [PMID 31091453]; POMK (IntAct/BioGRID) [PMID 32707033]; PTPN1 (BioGRID) [PMID 32877691]; PXMP2 (BioGRID) [PMID 34079125]; RAB5C (BioGRID) [PMID 34079125]; RAB7A (BioGRID) [PMID 34432599]; RAC2 (BioGRID) [PMID 31871319]; RAC3 (BioGRID) [PMID 31871319].
GPAT4 interacts with RAMP3 (BioGRID) [PMID 33961781]; REEP5 (BioGRID) [PMID 34079125]; RHBDD1 (BioGRID) [PMID 31177093]; RHOA (BioGRID) [PMID 31871319]; RHOC (BioGRID) [PMID 31871319]; RHOD (BioGRID) [PMID 31871319]; RHOF (BioGRID) [PMID 31871319]; RHOG (BioGRID) [PMID 31871319]; RND2 (BioGRID) [PMID 31871319]; RNF4 (BioGRID) [PMID 29180619]; RPN1 (BioGRID) [PMID 34079125]; RPN2 (BioGRID) [PMID 34079125]; S1PR1 (BioGRID) [PMID 33961781]; SEC61B (BioGRID) [PMID 32788342, 34079125]; SEC62 (BioGRID) [PMID 34079125]; SLC16A11 (IntAct) [PMID 28666119]; SLC1A1 (BioGRID) [PMID 33961781]; SLC2A4 (BioGRID) [PMID 33961781]; SPPL2B (BioGRID) [PMID 33961781]; SSR1 (BioGRID) [PMID 34079125]; ST7 (BioGRID) [PMID 29395067]; STARD3NL (BioGRID) [PMID 33961781]; STIM1 (BioGRID) [PMID 34079125]; STK32C (IntAct/BioGRID) [PMID 32707033]; STX4 (BioGRID) [PMID 34079125].
GPAT4 interacts with SYP (BioGRID) [PMID 33961781]; SYVN1 (BioGRID) [PMID 31056421]; TCTN2 (IntAct/BioGRID) [PMID 26638075]; TCTN3 (IntAct/BioGRID) [PMID 26638075]; TES (BioGRID) [PMID 28378594]; TGOLN2 (BioGRID) [PMID 35696571]; TMEM120B (BioGRID) [PMID 35271311]; TMEM17 (IntAct/BioGRID) [PMID 26638075]; TMEM184A (BioGRID) [PMID 33961781]; TMEM216 (IntAct/BioGRID) [PMID 26638075]; TMEM41B (BioGRID) [PMID 30352685]; TMT1A (BioGRID) [PMID 34079125]; TOP3B (BioGRID) [PMID 35748872]; TP53 (BioGRID) [PMID 32807901]; TRIM25 (BioGRID) [PMID 29117863]; TRIM67 (BioGRID) [PMID 36215168]; TSPAN15 (BioGRID) [PMID 33961781]; TSPAN17 (BioGRID) [PMID 26186194, 33961781]; TSPAN8 (BioGRID) [PMID 33961781]; TTYH1 (BioGRID) [PMID 33961781]; VIPR1 (BioGRID) [PMID 33961781]; VIPR2 (BioGRID) [PMID 33961781]; VSIG4 (BioGRID) [PMID 33961781]; ZDHHC12 (BioGRID) [PMID 33961781].